Organism: Homo sapiens
Source: miEAA, NPInter mature

microRNAs (46):
- hsa-miR-10a-3p
- hsa-miR-1297
- hsa-miR-130a-3p
- hsa-miR-137-3p
- hsa-miR-181a-2-3p
- hsa-miR-181a-3p
- hsa-miR-1910-5p
- hsa-miR-1972
- hsa-miR-2276-3p
- hsa-miR-23a-3p
- hsa-miR-23b-3p
- hsa-miR-25-3p
- hsa-miR-26a-2-3p
- hsa-miR-26b-3p
- hsa-miR-299-3p
- hsa-miR-29b-1-5p
- hsa-miR-29b-2-5p
- hsa-miR-32-3p
- hsa-miR-338-3p
- hsa-miR-363-3p
- hsa-miR-367-3p
- hsa-miR-369-3p
- hsa-miR-4264
- hsa-miR-4282
- hsa-miR-4328
- hsa-miR-455-3p
- hsa-miR-486-3p
- hsa-miR-491-3p
- hsa-miR-542-3p
- hsa-miR-545-3p
- hsa-miR-548a-5p
- hsa-miR-548b-3p
- hsa-miR-548c-3p
- hsa-miR-548d-3p
- hsa-miR-548h-5p
- hsa-miR-548i
- hsa-miR-548j-5p
- hsa-miR-548w
- hsa-miR-559
- hsa-miR-561-3p
- hsa-miR-582-3p
- hsa-miR-608
- hsa-miR-657
- hsa-miR-744-3p
- hsa-miR-92a-1-5p
- hsa-miR-92b-3p

microRNA set: HOXC4
